Organism: Homo sapiens
Source: GenCC gene-disease validity submissions

Genes (1):
- IFT54 (intraflagellar transport 54): strong (autosomal recessive, Labcorp Genetics (formerly Invitae)) PMID:21945076 PMID:26487268; strong (autosomal recessive, PanelApp Australia) PMID:18364699 PMID:21945076; definitive (autosomal recessive, G2P) PMID:26487268

Disease: Senior-Loken syndrome 9
Identifier: MONDO:0014712
